Organism: Saccharomyces cerevisiae S288C
Source: Gene Ontology annotations
Aspect: biological process
Evidence codes: IMP mutant phenotype

Genes annotated directly (1):
- PUT3 (Put3p): involved in, IMP PMID:2689862

GO term: positive regulation of L-proline catabolic process
Any process that activates or increases the frequency, rate or extent of L-proline catabolic process.
Identifier: GO:2001158
Synonyms: positive regulation of proline breakdown to glutamate; positive regulation of proline degradation to glutamate
Parent terms: is a positive regulation of catabolic process; is a positive regulation of amino acid metabolic process; is a positive regulation of small molecule metabolic process; is a regulation of L-proline catabolic process
Regulates: positively regulates L-proline catabolic process
